Relations of Homo sapiens BDH1 in MSigDB transcription factor motif sets, through Pathway Commons

BDH1 has its expression controlled by FOXA1; FOXJ1; FOXJ2; FOXO4; FOXQ1; SP1.